# Epithelial cells, Lung

Organism: Mus musculus
Source: singleCellBase
Tissue: Lung

Markers, PMID 28886382 (3):
Ager, Cdh1, Pdpn

Markers, PMID 31840053 (1):
Aqp5

Markers, PMID 32963227 (4):
- Foxj1 (forkhead box J1)
- Il33 (interleukin 33)
- Scgb1a1 (secretoglobin, family 1A, member 1)
- Scgb3a1 (secretoglobin, family 3A, member 1)

Markers, PMID 30135312 (1):
Epcam

Markers, PMID 30283141 (1):
Epcam

Markers, PMID 30318149 (1):
Epcam

Markers, PMID 30318149 (2):
Akap5 Epcam

Markers, PMID 30318149 (2):
- Epcam (epithelial cell adhesion molecule)
- Lamp3 (lysosomal-associated membrane protein 3)

Markers, PMID 30318149 (2):
- Epcam (epithelial cell adhesion molecule)
- Scgb3a2 (secretoglobin, family 3A, member 2)

Markers, PMID 30318149 (2):
- Epcam (epithelial cell adhesion molecule)
- Foxj1 (forkhead box J1)

Markers, PMID 30913038 (6):
Ager, Aqp5, Cav1, Epcam, Hopx, Pdpn

Markers, PMID 31462798 (1):
- Epcam (epithelial cell adhesion molecule)

Markers, PMID 31840053 (35):
Cfap263, Bpifb1, Rgs13, Sftpb, Lypd2, Aldh1a1, Tmem212, Sftpd, Ltc4s, Abca3, Agr2, FAM183A, Plcg2, Tppp3, Npw, Dynlrb2, Tff3, Avil, TP63, Dnah11, Krt15, Sftpa1, Scgb3a2, Krt14, S100a2,
Krt5, Sox9, S100g, Pou2f3, Sh2d6, Dclk1, Foxj1, Scgb3a1, Dnah9, Cxcl17

Markers, PMID 32059772 (1):
Cdh1

Markers, PMID 32101596 (1):
Epcam

Markers, PMID 32317643 (2):
Cdh1 Epcam

Markers, PMID 32414917 (1):
- Cdh1 (cadherin 1)

Markers, PMID 32989251 (1):
- Tm4sf1 (transmembrane 4 superfamily member 1)

Markers, PMID 33116313 (1):
- Epcam (epithelial cell adhesion molecule)

Markers, PMID 33357452 (1):
- Epcam (epithelial cell adhesion molecule)

Subtypes: ATI cells; Bronchial epithelial cells; Epithelium progenitors; AT1 cells; AT2 cells; Club cells; Ciliated cells; ACE1; Alveolar epithelial progenitors
Papers: Distinct Mesenchymal Lineages and Niches Promote Epithelial Self-Renewal and Myofibrogenesis in the Lung | Single-cell connectomic analysis of adult mammalian lungs | IL-33-ST2 axis regulates myeloid cell differentiation and activation enabling effective club cell regeneration | CCR10+ epithelial cells from idiopathic pulmonary fibrosis lungs drive remodeling | Single-cell transcriptomics of 20 Mouse organs creates a Tabula Muris
